Relations of Homo sapiens MS4A12 in curated interaction databases, through Pathway Commons

MS4A12 interacts with ATP6V0A1 (BioGRID) [PMID 33961781]; ATP6V0A2 (BioGRID) [PMID 33961781]; FAM3A (IntAct/BioGRID) [PMID 25416956]; MALL (IntAct/BioGRID) [PMID 25416956, 32296183]; MYADM (BioGRID) [PMID 33961781]; PLLP (IntAct/BioGRID) [PMID 25416956, 32296183]; STOM (BioGRID) [PMID 33961781]; TMEM63B (BioGRID) [PMID 33961781].